# microvillus

Organism: Canis lupus familiaris
Source: Gene Ontology annotations
Aspect: cellular component
Evidence codes: IBA biological aspect of ancestor; IEA electronic annotation; ISS sequence or structural similarity

Thin cylindrical membrane-covered projections on the surface of an animal cell containing a core bundle of actin filaments. Present in especially large numbers on the absorptive surface of intestinal cells.

Genes annotated directly (2):
- CD44 (CD44 molecule): located in, IEA; ISS
- TGFB1 (transforming growth factor beta 1): colocalizes with, IEA; ISS

Genes annotated directly: located in, IEA (35):
MYO1C, CDHR5, CRB1, PTPRH, NF2, ATP6V1A, CLIC4, ANGPT1, CLRN1, ATP6V1B2, PROM1, MSN, BBS2, LRRK2, EXOC4, CLCA1, PODXL, RAPGEF3, JAM3, CBLIF, TPRN, NHERF1, GRXCR1, VIL1, ESPN,
USH1C, CDHR2, PDGFRA, SPEF1, DCXR, MYO7B, MYO6, IFT20, CALML4, FOXA1

Genes annotated directly: is active in, IBA | located in, IEA (15):
- ENPP7 (ectonucleotide pyrophosphatase/phosphodiesterase 7)
- EZR (ezrin)
- FSCN1 (fascin actin-bundling protein 1)
- FSCN3 (fascin actin-bundling protein 3)
- GRXCR2 (glutaredoxin and cysteine rich domain containing 2)
- MYO1A (myosin IA)
- MYO1B (myosin IB)
- MYO1D (myosin ID)
- MYO1E (myosin IE)
- MYO1F (myosin IF)
- MYO1G (myosin IG)
- MYO1H (myosin IH)
- PROM2 (prominin 2)
- RDX (radixin)
- STARD10 (StAR related lipid transfer domain containing 10)

Further genes annotated to more specific terms (10):
- AMN1 (antagonist of mitotic exit network 1 homolog)
- CTNNB1 (catenin beta 1)
- CUBN (cubilin)
- ITGAV (integrin subunit alpha V)
- PDPN (podoplanin)
- SLC38A4 (solute carrier family 38 member 4)
- SLC6A6 (solute carrier family 6 member 6)
- SLC7A11 (solute carrier family 7 member 11)
- SLC7A5 (solute carrier family 7 member 5)
- SLC7A8 (solute carrier family 7 member 8)

Identifier: GO:0005902
Parent terms: is a actin-based cell projection
Child terms with annotated genes: microvillus membrane (16)
